# regulation of cGMP-mediated signaling (GO:0010752)

Organism: Homo sapiens
Source: miEAA, GO Annotations indirect mature

microRNAs (6):
- hsa-let-7d-3p
- hsa-miR-192-5p
- hsa-miR-335-5p
- hsa-miR-3619-3p
- hsa-miR-4690-3p
- hsa-miR-5685
